Organism: Bos taurus
Source: Gene Ontology annotations
Aspect: biological process
Evidence codes: IEA electronic annotation; IMP mutant phenotype; ISS sequence or structural similarity

Genes annotated directly (7):
- PTGS2 (prostaglandin-endoperoxide synthase 2): involved in, IMP PMID:21293029
- NLRP5 (NLR family pyrin domain containing 5): involved in, ISS
- PAFAH1B1 (platelet activating factor acetylhydrolase 1b regulatory subunit 1): involved in, IEA
- RBM19 (RNA binding motif protein 19): involved in, IEA
- OTX2 (orthodenticle homeobox 2): involved in, ISS
- LOC100126230 (JY-1): involved in, IMP PMID:17978182; IMP PMID:24501174
- CFL1 (cofilin 1): involved in, ISS

Further genes annotated to more specific terms (6):
OSR1, RACK1, SCX, TENM4, WNT1, WNT4

GO term: positive regulation of embryonic development
Any process that activates or increases the frequency, rate or extent of embryonic development.
Identifier: GO:0040019
Synonyms: up regulation of embryonic development; up-regulation of embryonic development; upregulation of embryonic development
Parent terms: is a regulation of embryonic development; is a positive regulation of developmental process; is a positive regulation of multicellular organismal process
Regulates: positively regulates embryo development
Child terms with annotated genes: positive regulation of dermatome development (2); positive regulation of gastrulation (5)
